Organism: Rattus norvegicus
Source: Rat Genome Database, Mammalian Phenotype annotations

Genes whose perturbation gives this phenotype (2):
- Esr2 (estrogen receptor 2): PMID:28520870
- Wwox (WW domain-containing oxidoreductase): PMID:18676360

Phenotype: decreased circulating follicle stimulating hormone level
less than expected blood concentration of the hormone that, in females, stimulates the graafian follicles of the ovary and assists in follicular maturation and the secretion of estradiol; in the male it stimulates the epithelium of the seminiferous tubules and is partly responsible for spermatogenesis
Identifier: MP:0002790
Synonyms: reduced circulating follicle stimulating hormone level
Parent terms: is a decreased circulating gonadotropin level; is a decreased circulating pituitary hormone level; is a decreased follicle stimulating hormone level
